Highly expressed in Smooth muscle cell prostate
Mus musculus, miEAA, Cellular miRNAome Highly expressed mature

microRNAs (12):
- mmu-miR-22-3p
- mmu-miR-26a-5p
- mmu-miR-127-3p
- mmu-miR-27a-3p
- mmu-miR-222-3p
- mmu-miR-143-3p
- mmu-let-7c-5p
- mmu-miR-199a-3p
- mmu-miR-100-5p
- mmu-let-7f-5p
- mmu-miR-92a-3p
- mmu-miR-21a-5p
